Organism: Mus musculus
Source: Mouse Genome Informatics, Mammalian Phenotype annotations of single-gene genotypes

Genes whose perturbation gives this phenotype (7):
- 2310065F04Rik (RIKEN cDNA 2310065F04 gene): 2310065F04Rik<tm1.1Boet>/2310065F04Rik<tm1.1Boet> PMID:32960481
- Dmd (dystrophin, muscular dystrophy): Dmd<mdx>/Dmd<mdx> PMID:20304955; Dmd<em1Wehi>/Y PMID:38602028
- Inhba (inhibin beta-A): Inhba<tm1Zuk>/Inhba<+> PMID:20810712
- Inhbb (inhibin beta-B): Inhbb<tm1Jae>/Inhbb<tm1Jae> PMID:20810712
- Mir92b (microRNA 92b): Mir92b<em22Gpt>/Mir92b<em22Gpt> PMID:37985354
- Mstn (myostatin): Mstn<tm1.1Mgs>/Mstn<tm1.1Mgs> PMID:22318951
- Tmem182 (transmembrane protein 182): Tmem182<em1Cya>/Tmem182<em1Cya> PMID:34427057

Phenotype: increased skeletal muscle weight
greater than average skeletal muscle weight
Identifier: MP:0010238
Parent terms: is a increased muscle weight; is a increased skeletal muscle size; is a abnormal skeletal muscle weight
